NCI-H2126
Homo sapiens, Harmonizome dataset COSMIC Cell Line Gene CNV Profiles

Set type: cell line
Association: gene-cell line associations by copy number variation of gene across cell lines
Measurement: copy number variation by microarray

Low copy number (27):
- NUDT12 (nudix hydrolase 12)
- USP6NL (USP6 N-terminal like)
- CELF2 (CUGBP Elav-like family member 2)
- USP17L2 (ubiquitin specific peptidase 17 like family member 2)
- USP17L7 (ubiquitin specific peptidase 17 like family member 7)
- SIGLEC14 (sialic acid binding Ig like lectin 14)
- CCSER1 (coiled-coil serine rich protein 1)
- FOCAD (focadhesin)
- HACD4 (3-hydroxyacyl-CoA dehydratase 4)
- IFNB1 (interferon beta 1)
- IFNW1 (interferon omega 1)
- IFNA21 (interferon alpha 21)
- IFNA4 (interferon alpha 4)
- IFNA16 (interferon alpha 16)
- IFNA17 (interferon alpha 17)
- IFNA14 (interferon alpha 14)
- IFNA10 (interferon alpha 10)
- IFNA7 (interferon alpha 7)
- IFNA22P (interferon alpha 22, pseudogene)
- IFNA5 (interferon alpha 5)
- KLHL9 (kelch like family member 9)
- IFNA6 (interferon alpha 6)
- IFNA13 (interferon alpha 13)
- IFNA2 (interferon alpha 2)
- IFNA8 (interferon alpha 8)
- IFNA1 (interferon alpha 1)
- IFNE (interferon epsilon)
